Organism: Homo sapiens
Source: Enrichr library COVID-19 Related Gene Sets 2021
Set type: gene sets from coronavirus studies: infection signatures, host interactors and screen hits
Resource: https://maayanlab.cloud/covid19/

Genes (16):
UBC, ATM, SQSTM1, YWHAB, SRC, SUMO2, YWHAG, GRB2, NPM1, B2M, ARHGEF4, YWHAZ, YWHAQ, SFN, YWHAE, YWHAH

Gene list: SARS coronavirus hypothetical protein sars9b from Virus-Host PPI P-HIPSTer 2020
